Set: EVSA-T
Species: Homo sapiens
Database: Harmonizome dataset COSMIC Cell Line Gene CNV Profiles
Set type: cell line
Association: gene-cell line associations by copy number variation of gene across cell lines
Measurement: copy number variation by microarray

High copy number (60):
RBM38, MTRNR2L3, SPO11, RAE1, MIR4325, CTCFL, MIR5095, FAM209A, MIR4532, ZBP1, FAM209B, BMP7, RTF2, GCNT7, PCK1, MIR4533, TFAP2C, AURKA, PMEPA1, CIMIP1, FAM217B, SYCP2, MIMS2, PPP1R3D, EDN3,
CDH26, MIR646HG, RAB22A, GNAS, TUBB1, LOC100506384, NPEPL1, PPP4R1L, STX16, NELFCD, APCDD1L-DT, ZNF831, PRELID3B, CTSZ, PHACTR3, APCDD1L, SLMO2-ATP5E, VAPB, CASS4, CSTF1, ATP5F1E, GNAS-AS1, MIR296, MIR298, MC3R,
CBLN4, DOK5, MIR4756, TSHZ2, CYP24A1, ZNF217, PFDN4, BCAS1, SUMO1P1, LINC00589

Low copy number (14):
- FAM86B3P (family with sequence similarity 86 member B3, pseudogene)
- MIR383 (microRNA 383)
- PRAG1 (PEAK1 related, kinase-activating pseudokinase 1)
- TRMT9B (tRNA methyltransferase 9B (putative))
- LINC00681 (long independently transcribed non-coding RNA 681)
- LOC340357
- LONRF1 (LON peptidase N-terminal domain and ring finger 1)
- MIR3926-1 (microRNA 3926-1)
- MIR3926-2 (microRNA 3926-2)
- DLC1 (DLC1 Rho GTPase activating protein)
- C8orf48 (chromosome 8 open reading frame 48)
- SGCZ (sarcoglycan zeta)
- MACROD2 (mono-ADP ribosylhydrolase 2)
- MACROD2-AS1 (MACROD2 antisense RNA 1)
